# mmu-miR-125b-1-3p

Organism: Mus musculus
Source: Enrichr library TargetScan microRNA 2017
Set type: predicted targets of a microRNA
Resource: http://www.targetscan.org/

Genes (326):
Abhd15 Acan Acap3 Acsl6 Adcyap1r1 Adgrf5 Adk Adprh Adra2a ADSS Ak2 Alx4 Ank Ankrd45 Ano3 Anxa13 Hap1 Arhgap28 Arl4c Arx Asphd2 Atf7ip Atp11c Atp6ap1 Atp6v1d
Atp6v1g2 Atrnl1 Azin1 Bicdl1 Bloc1s2 Bmp3 C12ORF54 C17ORF67 C1galt1 C1ORF123 C1qtnf5 Cacng3 Calcb Calhm1 Calu Caml Casd1 Cbln1 Cbln4 Ccdc184 Ccdc50 Cd226 Cdc50b Cdca7 Cdk2
Cemip2 Chrna4 Cldn2 Cmip Cmklr1 Cmpk2 Cnnm3 Col23a1 Cops2 Coro1c Cplx2 Creb1 Creb5 Csnk1d Csnk1g3 Ctns Dcaf1 Dcaf8 Dclk1 Dcun1d4 DEPDC4 Dgke Cit Dhrs3 Disc1
Dlx1 Dnajc6 Dnmt3b Dolpp1 Ears2 Ebf1 Ednrb Eif4g3 Elac1 Elavl3 Elf4 Ergic2 Etv1 Fam124a Fam168b Fbxo34 Fchsd2 Fgf2 Fgf7 Flrt2 Fmo2 Foxf1 Fzd3 Gab1 Gabra3
Gal3st3 Gas7 Gata2 Gba1 Gchfr Gdpd1 Gfap Gipc3 Glg1 Glra2 Gnrhr Gorasp1 Gpam Grhl2 Grin2d Grip2 Hdhd2 Hey1 Hif1an Hoxa4 Hoxb8 Hycc1 Ido2 Ikzf1 Il11ra1
Il17ra Il18bp Impact Ints10 Ints14 Ippk Isl2 Itga2 Itgam Jund Kbtbd6 Kcna3 Kcna6 Kcnab2 Kcnc2 Kcnq3 Kctd16 Kdm6b Kitl Kmo KRTAP9-4 Ksr1 Lancl2 Lclat1 Lcorl
Leprot Limd2 Lims2 Lin28a Lsm12 Lxn M6pr Magi2 Maml1 Map3k1 Mbd4 Mbtd1 Meaf6 Mecp2 Mettl8 Mfhas1 Mfrp Mga Micos10 Mier3 Mip Mlph Mmp14 Mpig6b Mrpl11
Mtus2 Mucl3 Mxd3 Mylk Mylk4 Myo5b Ndfip2 Nell2 Nf2 Nfix Nkx2-5 Nptx1 Nt5dc3 Ntrk2 Nxpe3 Nxt2 Oga Olig3 Onecut2 Osbpl3 Osbpl6 Osmr Otud3 Padi1 Paqr9
Pard3b Pcsk5 Pdcd11 Pde4a Pdik1l Phf2 Pip4k2a Pithd1 Pkdcc Plch2 Plekhg2 Pou2f1 Pou3f2 Ppfia1 Ppfia4 Ppp1r12a Ppp2r5e Ppp3r2 Prdm16 Mbp Prox1 Prx Ptpmt1 Ptprm Pxmp4
Qser1 Rab23 Ralgps2 Rapgef6 Rasal2 Rbm18 Rbm20 Rcan3 Rhbdd1 Rhebl1 Rprd1a Rreb1 Rtkn2 S100pbp S1pr1 Satb1 Sbf1 Sbk1 Scrn1 Selplg Sema3b Sema3g Sh3d19 Sh3gl1 Shc3
Shisal1 Slc11a1 Slc12a1 Slc25a35 Slc2a4 SLC35E2B Slc38a1 Slc43a2 Slc8a2 Slc9a5 Smim3 Snai3 Snd1 Snn Snx27 Snx3 Spag8 Spi1 Spry2 Sptbn1 Srgap3 Sstr1 St7l Stc2 Synm
Sys1 Tanc2 Tbc1d2b Tbc1d9 Tcp11l1 Tead2 Tfec Thrsp Thsd4 Timp3 Tirap Tldc2 Tlk1 Tmem116 Tmem50b Tnfaip8l2 Tnrc6b Trim26 Trp53i11 Tshz3 Tspyl4 Ttc39a Ttc39c Ttc8 Tubb1
Txndc16 Ube2ql1 Uck2 Usp25 Usp7 Usp9x Vangl1 Vps26a Vwa3b Wbp2nl Wdcp Wnk1 Wscd2 Yap1 Yod1 Zbtb2 Zbtb3 Zdhhc2 Zdhhc22 Zdhhc7 Zfp516 Zfp652 Zmiz1 ZNF197 ZNF3
ZNF582
